aldehyde oxidase activity
Arabidopsis thaliana, Gene Ontology annotations

Catalysis of the reaction: an aldehyde + O2 + H2O = a carboxylate + H2O2 + H+.

Identifier: GO:0004031
Parent terms: is a oxidoreductase activity, acting on the aldehyde or oxo group of donors, oxygen as acceptor
Child terms with annotated genes: aryl-aldehyde oxidase activity (6)
Aspect: molecular function
Evidence codes: EXP inferred from experiment; IBA biological aspect of ancestor; IDA direct assay; IEA electronic annotation; IMP mutant phenotype

Genes annotated directly (5):
- AAO2 (aldehyde oxidase 2): enables, IDA PMID:10739959; IBA; IEA
- AAO3 (abscisic aldehyde oxidase 3): enables, IDA PMID:10972874; IBA
- AO1: enables, IDA PMID:10739959; IBA
- AO4 (aldehyde oxidase 4): enables, EXP PMID:19297586; IMP PMID:28188272; IEA; IBA
- GLOX1 (glyoxal oxidase-related protein): enables, IEA

Further genes annotated to more specific terms (2):
AT1G14120, AT1G14130
